Organism: Homo sapiens
Source: ChEA3, Enrichr query co-occurrence library
Content: the 300 genes that most often appear with the factor in gene lists submitted for enrichment analysis

Co-occurring genes (298):
EGR1, ADGRV1, LPAR1, CXCL10, CADPS2, HOOK2, LRIG1, HOOK1, NPPC, CHD6, PMEL, TSPAN7, FZD9, HHAT, INSM1, PLPPR3, CPA4, AURKB, ZNF674, CXCR4, SOX2, LHFPL3, CHEK2, SMIM29, CPOX,
CPAMD8, DPYSL2, KCNH4, CFAP47, LGALS12, IFI44L, SYT2, RGS18, ARNT2, BHLHE40, NRXN1, NCOA3, MTMR7, IGFBP5, EGR2, CCDC144A, NPTX2, MLF2, ADGRG2, CXCL8, POU6F2, KIT, PCDHB16, SALL2, MX1,
PTPRZ1, PKN1, RNF144B, GDF15, COL5A1, OASL, PTP4A3, B3GALT1, FOS, CHGA, ABCB1, NEB, PROM1, MPP3, TRPM2, FUT9, FGFR1, GPM6B, GADD45G, BTF3P11, DPYSL3, MCF2L2, PXDN, SHISA2, CELSR1,
DDR2, CACNA1A, FOSB, SLC6A2, SYN1, PCYT1B, ABTB3, DUSP5, DNMT3B, RYR1, HMOX1, ARHGEF7, MYB, IKZF3, SH3GL2, SLITRK2, IL12RB2, MMP25, CACNA1E, KIF1A, AKR1B1, ANKS1B, OSER1, PDPK1, CACNA1B,
PBX1, THBS1, MELTF, ZIC3, ZSCAN10, ZNF81, ZNF682, PREX2, MRTFA, ATP1A3, FOXB1, C3, PCSK5, IGFBPL1, PCLO, DHX8, SHANK2, SORBS2, JUP, ERC2, CCNA1, CACNA1C, CSTB, CDHR1, MX2,
ARFGEF3, FERMT1, DCLK1, TOX, PLP1, TINAGL1, PTPRU, EDA, TIMP1, GABRQ, CYFIP2, GNG4, CARMIL3, CNTN1, SCN8A, NEURL1, PDE6C, TCEAL2, HECA, DLGAP2, JPH3, BCOR, HSPA2, MTMR9, EFNA2,
FN1, USH2A, KIF5C, LOXL2, CTNNA2, KCND2, PAIP2B, IRS2, SOX1, HYAL1, IRF4, HESX1, GK, NRXN2, TNS1, ACOXL, PKMYT1, ADAMTS8, HCN4, RND2, ZNF667, ITM2C, ASTN1, KNL1, ZNF483,
CXCL3, GNG11, LZTS1, CHST7, SLC16A2, DACH2, CHRDL1, SYP, XK, KIF5A, LGALS3BP, CHRM3, STXBP5L, DLGAP1, MEGF10, DNER, FOXD3, FXYD6, REPS2, PIM2, SOX9, SNTG2, NOL3, LAMP3, RORB,
ABCA1, PGM2L1, RIC3, TEX15, NLGN3, WWC1, SOX4, ATP8A2, PPL, SYNGR3, PMAIP1, RFX3, IFIT1, ZNF608, AK5, CXXC4, VSIG2, ADAM22, LRRC2, ADCY1, VSNL1, POU4F1, ZSCAN31, ZNF493, ELF3,
IL32, GPR158, ZBTB8B, S100G, TFPI2, TENM1, DLEC1, DMD, RHBDL3, C1QTNF1, SNCB, VCAN, CACNA2D3, PTGER2, PNPLA3, ZNF749, COLEC11, NKAIN1, CD36, CRHR2, MAF, RPS6KA6, RNF182, DUSP12, IFIT2,
INHBB, GARNL3, PPM1J, CALN1, PRKAR1B, DMTF1, NR3C2, DUSP4, PIPOX, RHOB, CLDN1, ZBTB7C, GALNT3, PAK6, FGF13, MN1, CNKSR3, CYP1A1, GMPR, SLC38A4, MYC, SMAD7, TGFB2, POU3F3, FHL2,
RGS16, LRP1B, RAVER2, PCSK9, PCDH7, FLT3, CNTNAP2, GABRA5, KCNC3, LARGE1, OLFM2, PCDH11X, GLI1, ATP1B2, GLI3, EDN1, TERT, ABCD2, ZNF573, SCG2, PAX6, IFI44, HYDIN

Transcription factor: ZNF157 (zinc finger protein 157)
